Relations of Homo sapiens IL10 in curated interaction databases, through Pathway Commons

IL10 interacts with A2M (IntAct/BioGRID/HPRD) [PMID 10714547, 25241761]; CCNA2 (BioGRID) [PMID 33961781]; CRYGD (BioGRID) [PMID 33961781]; GLRX3 (IntAct/BioGRID) [PMID 32296183]; IL10RA (IntAct/DIP/BioGRID/HPRD) [PMID 7759550, 8120391, 8248239, 10231374, 11485736, 11717514 and 3 more]; IL10RB (IntAct/DIP/HPRD) [PMID 9312047, 11485736, 12513909, 20462497]; KRTAP1-3 (IntAct/BioGRID) [PMID 32296183]; KRTAP10-8 (IntAct/BioGRID) [PMID 32296183]; KRTAP4-1 (IntAct/BioGRID) [PMID 32296183]; LRP2 (BioGRID) [PMID 33961781]; MTMR3 (BioGRID) [PMID 33961781]; MTMR4 (BioGRID) [PMID 33961781]; NBPF19 (BioGRID) [PMID 32296183]; NOTCH2NLA (BioGRID) [PMID 32296183]; NOTCH2NLC (IntAct) [PMID 32296183]; S100P (BioGRID) [PMID 36233301]; VGF (BioGRID) [PMID 33961781]; YY1 (IntAct/BioGRID) [PMID 32296183].
IL10 is in a complex with IL10RA (CORUM) [PMID 8407942, 10851054, 15561601].